# Chromosome 5, trisomy 5q

Organism: Homo sapiens
Source: DisGeNET, all sources
Class: Disease or Syndrome

Score 0.1 to 0.3 (1):
RPS14

Score below 0.1, mostly text-mined (41):
TP53, MIR145, MIR146A, SPARC, CSF1R, MSX2, RARS1, CD74, EGR1, F2R, FGF1, GLRA1, IL12B, ANXA5, ATOX1, CD14, CD34, CCR7, CSF1, CSF2, CSNK1A1, EPO, MECOM, FGFR4, FLI1,
HMMR, HTC2, IL3, IL5, IRF1, JAK2, KITLG, MYD88, NPM1, S100A8, ATXN1, THOP1, KLF1, LARP1, SH3TC2, LINC00273

UMLS: C1802398
